# inward rectifier potassium channel complex

Organism: Gallus gallus
Source: Gene Ontology annotations
Aspect: cellular component
Evidence codes: IEA electronic annotation

A protein complex which is capable of inward rectifier potassium channel activity.

Genes annotated directly: part of, IEA (4):
- KCNH2 (potassium voltage-gated channel subfamily H member 2)
- KCNJ3 (Potassium inwardly rectifying channel subfamily J member 3)
- KCNJ5 (Potassium inwardly rectifying channel subfamily J member 5)
- KCNK7 (potassium two pore domain channel subfamily K member 7)

Identifier: GO:1902937
Parent terms: is a voltage-gated potassium channel complex
